Gene set: GOMF_PEPTIDE_HORMONE_BINDING
Species: Mus musculus
Database: MSigDB 2026.2.Mm, GO molecular function
Description: peptide hormone binding
Exact source: GO:0017046

Members (48):
Cckbr, Oxtr, C2cd2l, Insr, Npr2, Calcr, Anxa5, Rxfp2, Ghsr, Hcrtr1, Galr1, Ednrb, Cmklr1, Slc40a1, Hcrtr2, Cckar, Crhr1, Il23r, Ghrhr, Avpr1b, Avpr1a, Pth1r, Galr2, Ramp1, Pik3r1,
Mc3r, Npr1, Vipr1, Cmklr2, Prlr, Npr3, Igf1r, Calcrl, Gipr, Fshr, Ramp2, Glp1r, Lepr, Inhba, Ghr, Gcgr, Crhbp, Lhcgr, Crhr2, Prlhr, Mc4r, Ide, Galr3
